Disease: brain disease
Species: Drosophila melanogaster
Database: Alliance of Genome Resources disease annotations
Description: A central nervous system disease that is located in the brain.
Identifier: DOID:936
Synonyms: brain diseases; brain disorder; brain disorders; central nervous system intracranial disorders; encephalon disease; encephalon diseases
Parent terms: is a central nervous system disease
Child terms with annotated genes: Athabaskan brainstem dysgenesis syndrome (1); diabetic encephalopathy (4); immunodeficiency 90 (1); neonatal severe encephalopathy with lactic acidosis and brain abnormalities (1); complex cortical dysplasia with other brain malformations (223); infantile cerebral and cerebellar atrophy with postnatal progressive microcephaly (1); amblyopia (3); brain compression (2); alveolar echinococcosis (3); hepatic encephalopathy (25); cerebral degeneration (128); cystic echinococcosis (3); disease of mental health (1739); epilepsy (587); hypothalamic disease (90); cerebellar disease (210); brain edema (17); movement disease (599); prion disease (24); cerebrovascular disease (569); basal ganglia disease (389); Brain Injuries (33); Leukoencephalopathies (160); Brain Hypoxia (1); Metabolic Brain Diseases (305); Brain Neoplasms (255); Headache Disorders (22); Central Auditory Diseases (11); Chronic Brain Damage (7); intracranial hypertension (5); encephalitis (15)
Further genes annotated only to more specific terms: 2647
Evidence codes: IEA electronic annotation

Associated genes (194):
- 5-HT7: implicated via orthology, IEA based on Htr7 (Rno)
- Acer: marker via orthology, IEA based on Ace (Rno)
- Actbeta: marker via orthology, IEA based on Inhbb (Rno)
- agt: implicated via orthology, IEA based on MGMT (Hsa)
- AIF: marker via orthology, IEA based on Aifm1 (Rno)
- Akt: marker via orthology, IEA based on AKT1 (Hsa), Akt1 (Rno)
- Ance: marker via orthology, IEA based on Ace (Rno)
- Ank: marker via orthology, IEA based on Ank3 (Rno)
- Ank2: marker via orthology, IEA based on Ank3 (Rno)
- Appl: marker via orthology, IEA based on APP (Hsa)
- Arp2: marker via orthology, IEA based on Actr2 (Rno)
- AstC-R1: marker via orthology, IEA based on Sstr2 (Rno), Sstr4 (Rno)
- AstC-R2: marker via orthology, IEA based on Sstr2 (Rno), Sstr3 (Rno), Sstr4 (Rno)
- Atg12: marker via orthology, IEA based on Atg12 (Rno)
- Atg6: marker via orthology, IEA based on Becn1 (Rno)
- ATPsynD: implicated via orthology, IEA based on Atp5pd (Rno)
- bbg (big bang): marker via orthology, IEA based on Il16 (Rno)
- Bcat: marker via orthology, IEA based on Bcat1 (Rno)
- BNIP3: marker via orthology, IEA based on Bnip3 (Rno)
- Bx42: marker via orthology, IEA based on Snw1 (Rno)
- bys: marker via orthology, IEA based on Bysl (Rno)
- CanA-14F: marker via orthology, IEA based on Ppp3ca (Rno)
- CASK: marker via orthology, IEA based on Cask (Rno)
- CG10104: marker via orthology, IEA based on Ren (Rno)
- CG10163: marker via orthology, IEA based on Lpl (Rno)
- CG10226 (uncharacterized protein): implicated via orthology, IEA based on ABCB1 (Hsa)
- CG13133: marker via orthology, IEA based on Hspb1 (Rno)
- CG13282: marker via orthology, IEA based on Lpl (Rno)
- CG17134: marker via orthology, IEA based on Ren (Rno)
- CG18258: marker via orthology, IEA based on Lpl (Rno)
- CG18641: marker via orthology, IEA based on Lpl (Rno)
- CG30103: marker via orthology, IEA based on Nt5e (Rno)
- CG3328: implicated via orthology, IEA based on MYRF (Hsa)
- CG34355: marker via orthology, IEA based on THBD (Hsa)
- CG42249: marker via orthology, IEA based on Nt5e (Rno)
- CG43366: implicated via orthology, IEA based on SERPINF1 (Hsa)
- CG4461 (uncharacterized protein): marker via orthology, IEA based on Hspb1 (Rno)
- CG5162: marker via orthology, IEA based on Lpl (Rno)
- CG5665: marker via orthology, IEA based on Lpl (Rno)
- CG5863: marker via orthology, IEA based on Ren (Rno)
- CG6431: marker via orthology, IEA based on Lpl (Rno)
- CG6607: implicated via orthology, IEA based on PPP1R21 (Hsa)
- CG6867: marker via orthology, IEA based on Myoc (Rno)
- CG7140: marker via orthology, IEA based on G6pd (Rno)
- CG7497: marker via orthology, IEA based on Ptger3 (Rno)
- CG9067: implicated via orthology, IEA based on TRAPPC2L (Hsa)
- Cka: marker via orthology, IEA based on Strn (Rno)
- ClC-a: implicated via orthology, IEA based on CLCN2 (Hsa)
- ClC-c (Chloride channel-c): implicated via orthology, IEA based on CLCN3 (Hsa)
- cnc: marker via orthology, IEA based on Nfe2l2 (Rno)
- cocoon: marker via orthology, IEA based on TARDBP (Hsa)
- CPT2: implicated via orthology, IEA based on CPT2 (Hsa)
- CRMP: marker via orthology, IEA based on Dpysl2 (Rno)
- Cul5: marker via orthology, IEA based on Cul5 (Rno)
- Cyp4p3: marker via orthology, IEA based on Cyp4f1 (Rno)
- dap: marker via orthology, IEA based on Cdkn1b (Rno)
- Dark: marker via orthology, IEA based on Apaf1 (Rno)
- daw: marker via orthology, IEA based on Inhbb (Rno)
- dco: implicated via orthology, IEA based on HRR25 (Sce)
- Dcp-1: marker via orthology, IEA based on Casp3 (Rno)
- Decay: marker via orthology, IEA based on Casp3 (Rno)
- Det: marker via orthology, IEA based on Birc5 (Rno)
- Dif: marker via orthology, IEA based on Rela (Rno)
- dl: marker via orthology, IEA based on Rela (Rno)
- dnc: marker via orthology, IEA based on Pde4d (Rno)
- Dop1R2: marker via orthology, IEA based on Adra1a (Rno)
- Dop2R (Dopamine 2-like receptor): implicated via orthology, IEA based on Drd2 (Rno)
- Drice: marker via orthology, IEA based on Casp3 (Rno)
- Drip: marker via orthology, IEA based on Aqp4 (Rno)
- drosha: implicated, CEA (drosha<Q938X>) PMID:35405010; CEA (drosha<W1123X>) PMID:35405010; CEA (PBac{drosha.D1084G.GR}unspecified) PMID:35405010; 1 more | implicated via orthology, IEA based on DROSHA (Hsa)
- Dsp1: implicated via orthology, IEA based on Hmgb1 (Rno)
- dUTPase: marker via orthology, IEA based on DUT (Hsa)
- Eglp1: marker via orthology, IEA based on Aqp4 (Rno)
- Eglp2: marker via orthology, IEA based on Aqp4 (Rno)
- Eglp3: marker via orthology, IEA based on Aqp4 (Rno)
- Eglp4: marker via orthology, IEA based on Aqp4 (Rno)
- eIF3e: implicated via orthology, IEA based on Eif3e (Rno)
- Eno: marker via orthology, IEA based on ENO2 (Hsa)
- Eph: marker via orthology, IEA based on EPHA4 (Hsa)
- Fadd: marker via orthology, IEA based on Fadd (Rno)
- Fmr1: marker via orthology, IEA based on Fmr1 (Rno)
- FoxP: implicated via orthology, IEA based on Foxp1 (Rno)
- futsch: marker via orthology, IEA based on Map1b (Rno)
- fw: marker via orthology, IEA based on Sele (Rno)
- gbb: marker via orthology, IEA based on Bmp6 (Rno)
- Gel: marker via orthology, IEA based on Gsn (Rno)
- gskt: marker via orthology, IEA based on Gsk3b (Rno)
- HDAC6: implicated via orthology, IEA based on Hdac6 (Rno)
- Hex-C: marker via orthology, IEA based on Hk1 (Rno), Hk2 (Rno)
- Hex-t1: marker via orthology, IEA based on Hk2 (Rno)
- Hex-t2: marker via orthology, IEA based on Hk1 (Rno), Hk2 (Rno)
- hiw: implicated, CEA (hiw<ΔN>) PMID:32477254
- Hmgcr: implicated via orthology, IEA based on Hmgcr (Rno)
- Ho: implicated via orthology, IEA based on Hmox1 (Rno)
- hop: implicated via orthology, IEA based on Jak2 (Rno)
- Hsc70-3: marker via orthology, IEA based on Hspa5 (Rno)
- Hsp110: marker via orthology, IEA based on Hspa4 (Rno)
- Ih: marker via orthology, IEA based on Hcn1 (Rno)
- IKKepsilon: implicated via orthology, IEA based on TBK1 (Hsa)
- Irk3: marker via orthology, IEA based on Kcnj10 (Rno)
- Irp-1A: marker via orthology, IEA based on Ireb2 (Rno)
- Irp-1B: marker via orthology, IEA based on Ireb2 (Rno)
- knk: marker via orthology, IEA based on THBD (Hsa)
- kon: marker via orthology, IEA based on Cspg4 (Rno)
- ldbr: implicated via orthology, IEA based on DBR1 (Hsa)
- lic: implicated via orthology, IEA based on Map2k6 (Rno)
- LysRS: implicated via orthology, IEA based on KARS1 (Hsa)
- Mapmodulin: marker via orthology, IEA based on Anp32a (Rno)
- Mdr49: implicated via orthology, IEA based on ABCB1 (Hsa)
- Mdr50: implicated via orthology, IEA based on ABCB1 (Hsa)
- Mdr65: implicated via orthology, IEA based on ABCB1 (Hsa)
- Meltrin: marker via orthology, IEA based on Adam15 (Rno)
- Mkk4: implicated via orthology, IEA based on Map2k4 (Rno)
- mt:CoII: marker via orthology, IEA based on Mt-co2 (Rno)
- nec (necrotic): marker via orthology, IEA based on Agt (Rno), Serpinf1 (Rno)
- nej: marker via orthology, IEA based on Ep300 (Rno)
- NLaz: marker via orthology, IEA based on Apod (Rno)
- Nos: marker via orthology, IEA based on Nos2 (Rno), Nos3 (Rno)
- NT5E-2: marker via orthology, IEA based on Nt5e (Rno)
- Nup214: implicated via orthology, IEA based on NUP214 (Hsa)
- Nup358: implicated via orthology, IEA based on RANBP2 (Hsa)
- Pal1: marker via orthology, IEA based on Pam (Rno)
- Pal2: marker via orthology, IEA based on Pam (Rno)
- Pepck1 (Phosphoenolpyruvate carboxykinase 1): marker via orthology, IEA based on Pck1 (Rno)
- Pepck2: marker via orthology, IEA based on Pck1 (Rno)
- Phb1: marker via orthology, IEA based on Phb1 (Rno)
- Phb2: marker via orthology, IEA based on Phb2 (Rno)
- ple (pale): marker via orthology, IEA based on Th (Rno)
- Pms2: implicated via orthology, IEA based on PMS2 (Hsa)
- Pp2B-14D: marker via orthology, IEA based on Ppp3ca (Rno)
- Pten: implicated via orthology, IEA based on Pten (Mmu)
- Ptp99A: marker via orthology, IEA based on Ptprz1 (Rno)
- Pvf1: marker via orthology, IEA based on Pdgfa (Rno), Pdgfb (Rno)
- Pvr: implicated via orthology, IEA based on Kdr (Rno) | marker via orthology, IEA based on Kdr (Rno), Pdgfra (Rno), Pdgfrb (Rno)
- pyd (polychaetoid): marker via orthology, IEA based on Tjp1 (Rno)
- qua: marker via orthology, IEA based on Gsn (Rno)
- Rchy1: marker via orthology, IEA based on Rchy1 (Rno)
- Ret: marker via orthology, IEA based on Ret (Rno)
- Rho1: marker via orthology, IEA based on Rhoa (Rno)
- robo1: marker via orthology, IEA based on Robo1 (Rno), Robo2 (Rno), Robo3 (Rno)
- robo2: marker via orthology, IEA based on Robo2 (Rno), Robo3 (Rno)
- robo3: marker via orthology, IEA based on Robo1 (Rno), Robo2 (Rno), Robo3 (Rno)
- RpL40: marker via orthology, IEA based on Uba52 (Rno)
- RpS27A: marker via orthology, IEA based on Rps27a (Rno)
- Rrp46: implicated via orthology, IEA based on EXOSC5 (Hsa)
- ry: marker via orthology, IEA based on Xdh (Rno)
- Seipin: implicated via orthology, IEA based on BSCL2 (Hsa)
- SerT: marker via orthology, IEA based on SLC6A4 (Hsa)
- sgg: marker via orthology, IEA based on Gsk3b (Rno)
- sima: implicated via orthology, IEA based on Epas1 (Rno) | marker via orthology, IEA based on Epas1 (Rno), Hif1a (Rno), Hif3a (Rno)
- Sirt1: marker via orthology, IEA based on Sirt1 (Rno)
- Skp2: marker via orthology, IEA based on Skp2 (Rno)
- sli: marker via orthology, IEA based on Slit1 (Rno), Slit3 (Rno) | implicated via orthology, IEA based on Slit2 (Rno)
- SPARC: marker via orthology, IEA based on Sparc (Rno)
- Spn27A (Serpin 27A): marker via orthology, IEA based on Agt (Rno), Serpinf1 (Rno)
- Spn28B: marker via orthology, IEA based on Agt (Rno), Serpinf1 (Rno)
- Spn28Da: marker via orthology, IEA based on Agt (Rno), Serpinf1 (Rno)
- Spn28F (Serpin 28F): marker via orthology, IEA based on Agt (Rno), Serpinf1 (Rno)
- Spn31A: marker via orthology, IEA based on Agt (Rno), Serpinf1 (Rno)
- Spn38F: marker via orthology, IEA based on Agt (Rno), Serpinf1 (Rno)
- Spn42Dc: marker via orthology, IEA based on Agt (Rno), Serpinf1 (Rno)
- Spn42Dd: marker via orthology, IEA based on Agt (Rno), Serpinf1 (Rno)
- Spn43Aa: marker via orthology, IEA based on Agt (Rno), Serpinf1 (Rno)
- Spn47C: marker via orthology, IEA based on Agt (Rno), Serpinf1 (Rno)
- Spn53F: marker via orthology, IEA based on Agt (Rno), Serpinf1 (Rno)
- Spn55B: marker via orthology, IEA based on Agt (Rno), Serpinf1 (Rno)
- Spn85F: implicated via orthology, IEA based on SERPINF1 (Hsa)
- Spn88Ea: marker via orthology, IEA based on Agt (Rno), Serpinf1 (Rno)
- Spn88Eb: marker via orthology, IEA based on Agt (Rno), Serpinf1 (Rno)
- spo: marker via orthology, IEA based on Cyp1a1 (Rno)
- spok: marker via orthology, IEA based on Cyp1a1 (Rno)
- srl: marker via orthology, IEA based on Ppargc1a (Rno)
- ss: marker via orthology, IEA based on Ahr (Rno)
- Stat92E: implicated via orthology, IEA based on Stat1 (Rno), Stat3 (Rno)
- Su(var)2-10: marker via orthology, IEA based on Pias1 (Rno)
- Sur: implicated via orthology, IEA based on Abcc8 (Rno)
- Syp: implicated via orthology, IEA based on HNRNPR (Hsa)
- Tace: marker via orthology, IEA based on Adam17 (Rno)
- Tak1 (TGF-beta activated kinase 1): implicated via orthology, IEA based on Map3k7 (Rno)
- Takl1: implicated via orthology, IEA based on Map3k7 (Rno)
- TBPH: marker via orthology, IEA based on TARDBP (Hsa)
- Tehao: marker via orthology, IEA based on Tlr2 (Rno), Tlr4 (Rno) | implicated via orthology, IEA based on Tlr4 (Rno)
- tgo: marker via orthology, IEA based on Arnt (Rno)
- Timp: marker via orthology, IEA based on Timp1 (Rno), Timp2 (Rno)
- Tip60 (Tat interactive protein 60kDa): implicated via orthology, IEA based on KAT5 (Hsa)
- Tl: implicated via orthology, IEA based on Tlr4 (Rno) | marker via orthology, IEA based on Tlr2 (Rno), Tlr4 (Rno)
- Toll-9: marker via orthology, IEA based on Tlr2 (Rno)
- Tollo: marker via orthology, IEA based on Tlr4 (Rno)
- Tsf2: marker via orthology, IEA based on Tf (Rno)
- tws: implicated via orthology, IEA based on PPP2R2B (Hsa)
- VAChT: marker via orthology, IEA based on Slc18a3 (Rno)
- veil: marker via orthology, IEA based on Nt5e (Rno)
- wit: marker via orthology, IEA based on Bmpr2 (Rno)
- Zw: marker via orthology, IEA based on G6pd (Rno)
